GO term: proximal/distal pattern formation involved in nephron development
Species: Canis lupus familiaris
Database: Gene Ontology annotations
Description: The regionalization process in which specific areas of cell differentiation are determined along a proximal/distal axis of a nephron. The proximal/distal axis is defined by a line that runs from the center of the kidney (proximal end) outward (distal end).
Identifier: GO:0072047
Synonyms: proximal-distal pattern formation involved in nephron development; proximal/distal nephron patterning
Parent terms: is a proximal/distal pattern formation; part of nephron development
Child terms with annotated genes: specification of nephron tubule identity (3)
Aspect: biological process
Evidence codes: IEA electronic annotation

Genes annotated directly (1):
- IRX3 (iroquois homeobox 3): involved in, IEA

Further genes annotated to more specific terms (2):
HES5 OSR1
